Gene list: 15902281-TableS1b
Species: Homo sapiens
Database: Harmonizome dataset GeneSigDB Published Gene Signatures
Study: PMID:15902281
Link: http://genesigdb.org/genesigdb/signaturedetail.jsp?signatureId=15902281-TableS1b
Set type: PubMedID
Association: gene-PubMedID associations by PubMedID of publication reporting gene signature
Measurement: association by data aggregation

Genes (790):
H19, EIF3M, CSTPP1, PLAAT4, KCNK4, TNNI2, MMP20, SMPD1, PAAF1, ACRV1, ROBO4, HSPB2, HPS5, ACTN3, PPP2R1B, NAP1L4, MADD, B3GNT6, TENM4, CDK2AP2, KMT2A, GRK2, BIRC2, INTS5, TMEM258,
CAPN5, PRRG4, CST6, ZBTB44, FOLH1, LGALS12, BBOX1, CREB3L1, LTBP3, AHNAK, TRIM44, LIN7C, PGA5, TMEM223, PSMA1, MYO7A, SLC1A2, RAD9A, TUB, ARHGEF17, PDHX, ZW10, IRF7, DENND5A, GAL,
SLC22A11, MMP10, PLAAT2, PSMD13, GDPD5, FOLR1, NADSYN1, FBXO3, GPHA2, CTSW, BBS1, DDX10, NHERF4, POLA2, FADS1, CEP295, THYN1, SSH3, MRPL49, OMP, TAF6L, MRPL11, PTH, EFEMP2, RAG2,
ATG13, LDHA, SIGIRR, RPS6KA4, SHANK2, NAT10, TMEM135, ASRGL1, PPP1CA, RPS25, SNORD14E, DUSP8, RRM1, C11orf58, ACP2, SYT8, SOX6, NRXN2, CSRP3, FEZ1, SPCS2, LYVE1, PPFIA1, PITPNM1, TMSB4X,
CD3E, PLAAT3, PRMT3, IFITM2, ATP5MG, ZBTB3, RTN3, ST3GAL4, MS4A3, CBL, MTCH2, B3GAT1, SART1, FLI1, CSTF3, KRTAP5-9, PAMR1, NARS2, HYOU1, DDB1, GAL3ST2, FJX1, IPO7, MTA2, STIP1,
TRIM3, CD6, SNORD14C, GLYAT, FAU, UBE4A, USP28, C11ORF48, CCDC85B, NDUFC2, LRRC32, AGBL2, PYGM, SORL1, CHKA, IGF2-AS, RCN1, SYT12, HNRNPUL2, NFRKB, ESAM, SPTBN2, IGSF9B, DEAF1, BIRC3,
C1QTNF5, EHBP1L1, MUS81, FOLH1B, MMP3, SLCO2B1, OPCML, APOA1, COPB1, RAB3IL1, SC5D, EML3, TRAF6, BACE1, DGKZ, LRP4, OR51B4, POLR2G, NUP160, TRIM29, FDX1, USP2, KDM2A, PDE3B, MACROD1,
MSANTD4, SLC29A2, FUT4, ZNF214, RBM4B, CBLIF, NXF1, TEX12, NEU3, STT3A, FZD4, NRIP3, MS4A6A, UBE2L6, C1QTNF4, CDON, CTSD, JRKL, TIMM10, EI24, SNX15, BET1L, MMP7, TCP11L1, ALG8,
CHEK1, EHF, SAA1, HSD17B12, B3GAT3, SLC17A6, ALDH3B1, TRIM48, APOA5, SCGB1D2, SNX19, MPPED2, CTR9, OTUB1, CD81, MYRF, ASCL3, INCENP, PAX6, DPF2, EMSY, EIF3F, SMCO4, PANX3, ARHGAP32,
IL18, SLC25A22, TMEM9B, VIM, QSER1, UNC93B2, HBB, C11orf16, MRPL23, KCNJ11, RASSF7, ARFGAP2, CRYAB, CCKBR, CDC42EP2, CRTAM, CD5, RAB6A, MS4A12, TOP6BL, SRSF8, DCHS1, ZNHIT2, SIRPB1, TESMIN,
CKAP5, CCDC15, SIK3, MUC6, ROBO3, MDK, CARS1, UNC93B1, PGGHG, CEP57, POU2F3, RHOG, MAML2, CTTN, ASCL2, RPS13, APIP, GAB2, JHY, APOA4, ZNF215, SLC15A3, RPS3, MAP3K11, TSSC4,
F2, NKAPD1, GRIA4, ARHGAP1, ART1, RIN1, CELF1, TKFC, IFT46, FGF19, KCTD14, PPP1R14B, DPAGT1, SLC37A4, SIK2, TMPRSS5, MPZL2, ZDHHC5, GSTP1, CAPRIN1, EED, SCUBE2, ETS1, DHCR7, PGAP2,
SPON1, FAM86B2, TAF1D, TCN1, ARRB1, REXO2, THAP12, TRMT112, KMT5B, P2RX3, TSPAN32, CD44, RIC8A, RCE1, FAM89B, NUP98, RPLP2, DENND2B, APLP2, P2RY6, SIPA1, COX8A, CDHR5, DRAP1, SCGB1A1,
MMP13, BAD, ARFIP2, MAPK8IP1, GRM5, SPA17, SCT, TMEM123, TRIM68, PTPRJ, MMP1, C11orf71, SIRT3, BARX2, ST14, WDR74, BRSK2, MED17, TH, PNPLA2, MSANTD2, PTGDR2, SWAP70, SAA4, LMO2,
FOSL1, PRDM10, STK33, TP53AIP1, CUL5, RAB1B, OSBP, TIGD3, KIAA1549L, CTSC, DDX25, PTPRCAP, MTMR2, SLC22A8, DTX4, TRIM6, OSBPL5, TMX2, SLN, KDM4D, TMEM41B, ZNRD2, CALCB, BSCL2, APOC3,
UPK2, NCAM1, CADM1, PHLDB1, FEN1, IL10RA, FOLR3, ANO1, NPAT, SNORA32, TAGLN, MCAM, ZFPL1, POLR2L, ENDOD1, AAMDC, VEGFB, NRGN, C2CD3, ROM1, GANAB, APLNR, TRAPPC4, CALCA, RAPSN,
AKIP1, DNAJC4, TMEM134, PARVA, CHRM1, PEX16, NELL1, HTR3A, SYT13, CPSF7, NECTIN1, AMPD3, PKP3, CASP5, HTATIP2, ILK, C11orf68, DAGLA, RBM4, AASDHPPT, EPS8L2, LPXN, TAF10, PAK1, NDUFS8,
CLCF1, LDHC, PLCB3, TALDO1, MRE11, SLC35C1, DPP3, CHRNA10, ADM, FGF3, TMEM126B, TTC12, UVRAG, MMP12, RELA, CLPB, RPS6KB2, MYBPC3, FLRT1, TRIM66, UCP2, AMOTL1, GPR137, CAPN1, ELP4,
PAFAH1B2, ZFP91, TSPAN4, MS4A1, RASGRP2, CCDC87, MS4A4A, COA4, RBMXL2, MUC15, MS4A8, ATM, CPT1A, P2RY2, RPL27A, TTC17, PRPF19, ATG2A, SAC3D1, MUC2, CD82, CEP126, HIPK3, RIC3, ANO3,
SERPINH1, ACAD8, CDKN1C, CD59, TRIM34, TUT1, HBG2, LMO1, HINFP, NAALADL1, NAALAD2, TIMM8B, SLC43A3, CD3G, GTF2H1, NTM, NDUFS3, PRG3, UBQLN3, CABP2, ELF5, WEE1, ZBTB16, DDX6, OR51E2,
GAS2, MARK2, ARAP1, SLC3A2, MS4A6E, ARHGEF12, HTR3B, NDUFV1, FOLR2, MS4A2, TCIRG1, SLC67A1-AS, CCND1, MRPL48, TP53I11, CCDC86, NAV2, SYTL2, KCNC1, NAA40, HBG1, PHLDA2, CYB5R2, STIM1, VPS37C,
MRPL17, DYNC2H1, ANKRD49, B3GNT1, SCGB1D1, UEVLD, CCDC81, CHRM4, ZFTA, SLC35F2, VWA5A, ALDH3B2, GYG2, PRR5L, RRP8, ZDHHC13, LHX1, CIMAP1A, THY1, ABTB2, DKK3, PIDD1, OR52A1, SDHD, RAB38,
SCN3B, CXCR5, FKBP2, FNBP4, CREBZF, POLD3, JAM3, ZBED5, FSHB, AP2A2, FADS2, DLG2, WT1, POU2AF1, BMAL1, HBD, NNMT, PLEKHB1, DLAT, PSMC3, KCNK7, CCS, FXYD6, ABCC8, THRSP,
DNAJC24, TRPC2, SERPING1, HSPA8, STX3, RNF141, TMEM132A, TEAD1, BDNF, TYR, TNNT3, FYRD1, CCDC90B, PICALM, HBE1, ALX4, PANX1, MAP4K2, PGR, SLC43A1, RNH1, AIP, NXPE4, BRMS1, USH1C,
ACAT1, USP47, HMBS, TRPC6, CTSF, TMEM109, DCPS, EIF4G2, MTNR1B, RNF26, CRY2, FCHSD2, SLC22A12, ZNF202, GLB1L2, WNT11, HRAS, OR52K3P, C11orf21, MMP8, STARD10, DGAT2, GRIK4, INPPL1, PCSK7,
POLD4, SIDT2, PDE2A, TMPRSS4, KCNQ1, IL18BP, IFITM3, MMP27, CFL1, OVOL1, PPP6R3, LTO1, DRD2, ZPR1, CHST1, TRIM21, CLNS1A, ZNF195, PHOX2A, PHF21A, TECTA, GUCY1A2, VPS11, RAB30, INS-IGF2,
TSKU, GRAMD1B, RBM7, ZNF143, PPME1, FADD, EEF1G, MUC5AC, KBTBD4, KCNJ1, TIMM10B, SNORA3A, MYEOV, KCNQ1DN, TREH, SLC6A5, SERGEF, INS, NCAPD3, LRP5, FADS3, PRSS23, STX5, WT1-AS, CASP4,
CNTN5, FXYD2, BEST1, NLRX1, YAP1, CEP164, KIF18A, FAM168A, CNTF, MUC5B, E2F8, PTS, CASP1, PRDM11, SF3B2, CD248, PUS3, ARCN1, PC, MICAL2, NOX4, RAG1, KCNJ5, NR1H3, ALG9,
SRPRA, FAM111A, CFAP68, HIKESHI, PACS1, EXT2, CD3D, SCN2B, RHOD, NUCB2, TRPM5, RDX, SCGB2A1, CAVIN3, EHD1, MEN1, CORO1B, FIBP, ESRRA, RBM14, UBXN1, CTNND1, AMBRA1, PACSIN3, PTDSS2,
PRDX5, CNOT12, CAT, PPP2R5B, SLC22A9, C11orf24, IGHMBP2, IRAG1, CLP1, NUMA1, PPFIBP2, ADAMTS8, KLC2, UCP3, SCGB2A2, DDB2, PCF11, TOLLIP, PDGFD, KCNA4, API5, MYOD1, LGR4, ANAPC15, COMMD9,
CD151, BTG4, FTH1, ZNF408, SPI1, FANCF, SLC22A6, LSP1, SSRP1, APBB1, CYP2R1, CHORDC1, C2CD2L, GNG3, MS4A7, SLC67A1, HRH3, H2AX, PRCP, GVINP1, OR5I1, TSG101, OR51B2, MMP26, KAT5,
RRAS2, MFRP, TRIM22, MS4A5, EXPH5, TM7SF2, ARL2, RSF1, ME3, SF1, LRFN4, KCNE3, YIF1A, TPP1, CATSPERZ
